# carcinoembryonic

Organism: Homo sapiens
Source: Harmonizome dataset GeneRIF Biological Term Annotations
Set type: biological term
Association: gene-biological term associations from literature-supported statements describing functions of genes
Measurement: association by literature curation

Genes (26):
AFP, CD4, CEACAM1, CEACAM3, CEACAM5, CEACAM6, CGA, EGFR, ENO2, ERBB2, GC, HNRNPA1, HNRNPL, HNRNPM, IL12A, IL27, IL6, MMP2, MSLN, MUC1, MUC16, REG4, SERPINB3, SNCG, TIMP1,
TIMP2
